Organism: Dictyostelium discoideum
Source: Gene Ontology annotations
Aspect: biological process
Evidence codes: IBA biological aspect of ancestor

Genes annotated directly (1):
- spyA (O-linked GlcNAc transferase): involved in, IBA

GO term: negative regulation of gibberellic acid mediated signaling pathway
Any process that stops, prevents, or reduces the frequency, rate or extent of gibberellic acid mediated signaling activity.
Identifier: GO:0009938
Synonyms: down regulation of gibberellic acid mediated signaling; down-regulation of gibberellic acid mediated signaling; downregulation of gibberellic acid mediated signaling; negative regulation of gibberellic acid mediated signalling
Parent terms: is a regulation of gibberellic acid mediated signaling pathway; is a negative regulation of signal transduction
Regulates: negatively regulates gibberellic acid mediated signaling pathway
